Organism: Saccharomyces cerevisiae S288C
Source: Saccharomyces Genome Database phenotype annotations

Genes whose perturbation gives this phenotype (3):
- GUP1 (O-acyltransferase): null, classical genetics, increase in acetic acid-induced necrotic cell death, in contrast to wt cells that display an increas PMID:22617017; null, classical genetics, increase in acetic acid-induced cell death; less sensitive than Δpil1; a Δpil1 Δgup1 double mutant i PMID:33355361
- NUC1 (ribonuclease): null, classical genetics, SC glucose PMID:17244531
- PIL1 (lipid-binding protein PIL1): null, classical genetics, increase in acetic acid-induced cell death; greater sensitivity than Δgup1; a Δpil1 Δgup1 double mut PMID:33355361

Phenotype: necrotic cell death: increased (acetic acid)
Parent terms: is a necrotic cell death: increased
